Organism: Homo sapiens
Source: KEA3, Cheng.KSIN library
Content: kinase-substrate interactions compiled by Cheng and colleagues

Substrates (12):
STUB1, MBNL3, RUVBL2, PRH1, STIP1, PRH2, GDI2, SRSF1, MAPK12, UBTD2, HLCS, PAXBP1

Kinase: MAP4K2 (mitogen-activated protein kinase kinase kinase kinase 2)
